cellular detoxification of aldehyde
Xenopus tropicalis, Gene Ontology annotations

Any process carried out at the cellular level that reduces or removes the toxicity of an aldehyde. These may include transport of aldehydes away from sensitive areas and to compartments or complexes whose purpose is sequestration of the toxic substance.

Identifier: GO:0110095
Parent terms: is a cellular detoxification; part of cellular response to aldehyde
Child terms with annotated genes: formaldehyde catabolic process (3); cellular detoxification of methylglyoxal (4)
Aspect: biological process
Evidence codes: IBA biological aspect of ancestor; ISS sequence or structural similarity

Genes annotated directly (2):
- akr1a1 (aldo-keto reductase family 1, member A1 (aldehyde reductase)): acts upstream of or within, ISS
- aldh2 (aldehyde dehydrogenase 2 family member): involved in, IBA

Further genes annotated to more specific terms (7):
adh4, adh5, esd, gatd1, hagh, haghl, pnkd
